Organism: Saccharomyces cerevisiae S288C
Source: Alliance of Genome Resources disease annotations
Evidence codes: IEA electronic annotation

Associated genes (6):
- BOR1 (Bor1p): implicated via orthology, IEA based on SLC4A1 (Hsa)
- GLR1 (glutathione-disulfide reductase GLR1): marker via orthology, IEA based on GSR (Hsa)
- MEP1 (ammonium permease MEP1): implicated via orthology, IEA based on RHCE (Hsa)
- MEP2 (ammonium permease MEP2): implicated via orthology, IEA based on RHCE (Hsa)
- MEP3 (ammonium permease MEP3): implicated via orthology, IEA based on RHCE (Hsa)
- PGI1 (glucose-6-phosphate isomerase): implicated via orthology, IEA based on GPI (Hsa)

Further genes annotated to more specific terms (31):
- HXK2 (hexokinase 2)
- GZF3 (Gzf3p)
- BNI1 (formin BNI1)
- ERG24 (delta(14)-sterol reductase)
- GSH1 (glutamate--cysteine ligase)
- DNF3 (aminophospholipid-translocating P4-type ATPase DNF3)
- CYB5 (Cyb5p)
- HMX1 (Hmx1p)
- GAT1 (Gat1p)
- PAH1 (phosphatidate phosphatase PAH1)
- EMI2 (putative glucokinase)
- GLK1 (glucokinase)
- MET12 (methylenetetrahydrofolate reductase (NAD(P)H) MET12)
- ZWF1 (glucose-6-phosphate dehydrogenase)
- MET13 (methylenetetrahydrofolate reductase (NAD(P)H) MET13)
- TPI1 (triose-phosphate isomerase TPI1)
- HXK1 (hexokinase 1)
- EST2 (telomerase reverse transcriptase)
- GSH2 (glutathione synthase)
- PYK2 (pyruvate kinase PYK2)
- HBS1 (ribosome dissociation factor GTPase HBS1)
- PGA3 (cytochrome-b5 reductase)
- CBR1 (cytochrome-b5 reductase)
- YOR289W (uncharacterized protein)
- HEM3 (hydroxymethylbilane synthase)
- AIM33 (cytochrome-b5 reductase)
- NGK1 (hexokinase)
- HEM2 (porphobilinogen synthase HEM2)
- GTT2 (glutathione transferase GTT2)
- FOL2 (GTP cyclohydrolase I)
- SEC23 (GTPase-activating protein SEC23)

Disease: congenital hemolytic anemia
Hemolytic anemia due to various intrinsic defects of the erythrocyte.
Identifier: DOID:589
Synonyms: ANEMIA, NEONATAL HEMOLYTIC, FATAL AND NEAR-FATAL; congenital hemolytic anaemia; congenital hemolytic anemias; FAMILIAL HEMOLYTIC ANEMIA; hereditary hemolytic anaemia; Hereditary Hemolytic Anemia
Parent terms: is a physical disorder; is a hemolytic anemia
Child terms with annotated genes: overhydrated hereditary stomatocytosis (3); X-linked congenital hemolytic anemia (1); hereditary spherocytosis (1); congenital dyserythropoietic anemia (3); hereditary elliptocytosis (2); hemoglobinopathy (23); congenital nonspherocytic hemolytic anemia (14); glucosephosphate dehydrogenase deficiency (2)
